# cerebrooculofacioskeletal syndrome 2

Organism: Rattus norvegicus
Source: Alliance of Genome Resources disease annotations
Evidence codes: IEA electronic annotation

A cerebrooculofacioskeletal syndrome that has material basis in compound heterozygous mutation in the DNA repair gene XPD (ERCC2) on chromosome 19q13.

Associated genes (1):
- Ercc2 (ERCC excision repair 2, TFIIH core complex helicase subunit): implicated via orthology, IEA based on ERCC2 (Hsa)

Identifier: DOID:0080912
Synonyms: COFS2
Parent terms: is a cerebrooculofacioskeletal syndrome; is a arthrogryposis multiplex congenita; is a intellectual disability; is a cataract; is a Craniofacial Abnormalities
